# polymyositis

Organism: Rattus norvegicus
Source: Alliance of Genome Resources disease annotations
Evidence codes: IEA electronic annotation

A myositis that is characterized by muscle weakness affecting both sides of your body.

Associated genes (14):
- Tnfrsf1b (TNF receptor superfamily member 1B): marker via orthology, IEA based on TNFRSF1B (Hsa)
- Robo1 (roundabout guidance receptor 1): marker via orthology, IEA based on ROBO1 (Hsa)
- Stat4 (signal transducer and activator of transcription 4): implicated via orthology, IEA based on STAT4 (Hsa)
- Pms1 (PMS1 homolog 1, mismatch repair system component): implicated via orthology, IEA based on PMS1 (Hsa)
- Il18 (interleukin 18): marker via orthology, IEA based on IL18 (Hsa)
- Ifng (interferon gamma): marker via orthology, IEA based on IFNG (Hsa)
- Slit2 (slit guidance ligand 2): marker via orthology, IEA based on SLIT2 (Hsa)
- Tnfrsf1a (TNF receptor superfamily member 1A): marker via orthology, IEA based on TNFRSF1A (Hsa)
- Ccr2 (C-C motif chemokine receptor 2): marker via orthology, IEA based on CCR2 (Hsa)
- Cx3cl1 (C-X3-C motif chemokine ligand 1): marker via orthology, IEA based on CX3CL1 (Hsa)
- Eln (elastin): implicated via orthology, IEA based on ELN (Hsa)
- Il4 (interleukin 4): marker via orthology, IEA based on IL4 (Hsa)
- Hgf (hepatocyte growth factor): marker via orthology, IEA based on HGF (Hsa)
- Mmp9 (matrix metallopeptidase 9): marker via orthology, IEA based on MMP9 (Hsa)

Further genes annotated to more specific terms (33):
Aars1, Aars2, Angptl2, C3, Cd36, Cd40, Cd40lg, Cfb, Fas, Gstm1, Gstm2, H2-m10.6l, Havcr2, Lta, Mbl2, Otulin, RT1-A1, RT1-A2, RT1-Ba, RT1-CE1, RT1-CE11, RT1-CE14, RT1-CE16, RT1-CE2, RT1-M10-ps4,
RT1-M2, RT1-S3, Thbd, Tlr2, Tlr4, Tlr9, Tnf, Vdr

Identifier: DOID:0080745
Synonyms: idiopathic polymyositis; Multiple Myositis; Myositides, Multiple; polymyositides; polymyositis ossificans
Parent terms: is a autoimmune disease of musculoskeletal system; is a primary immunodeficiency disease; is a myositis
Child terms with annotated genes: dermatomyositis (44)
